# CD8-positive, gamma-delta intraepithelial T cell differentiation

Organism: Homo sapiens
Source: Gene Ontology annotations
Aspect: biological process
Evidence codes: IDA direct assay

The process in which a precursor cell type acquires the specialized features of a CD8-positive, gamma-delta intraepithelial T cell. Intraepithelial T cells are found among epithelial cells in mucosal areas and have distinct phenotypes and developmental pathways.

Genes annotated directly (1):
- KLRC1 (killer cell lectin like receptor C1): involved in, IDA PMID:18064301

Identifier: GO:0002305
Synonyms: CD8-positive, gamma-delta intraepithelial T lymphocyte differentiation; CD8-positive, gamma-delta intraepithelial T-cell differentiation; CD8-positive, gamma-delta intraepithelial T-lymphocyte differentiation
Parent terms: is a gamma-delta intraepithelial T cell differentiation
